resistance to potassium chloride and sodium dodecyl sulfate (part 4 of 4)
Schizosaccharomyces pombe, PomBase single-locus phenotype annotations

An increased chemical resistance phenotype observed in the vegetative growth phase of the life cycle in which cells grow in the presence of higher concentrations of potassium chloride and sodium dodecyl sulfate than normal.

Identifier: FYPO:0009043
Synonyms: resistance to potassium chloride and sodium dodecyl sulfate during vegetative growth; resistance to potassium chloride and sodium dodecyl sulfate in combination; resistant to potassium chloride and sodium dodecyl sulfate
Parent terms: is a increased resistance to chemical during vegetative growth

Genes whose perturbation gives this phenotype, continued:
- mug170: mug170delta (deletion, cell growth assay) PMID:37787768
- gpd3: gpd3delta (deletion, cell growth assay) PMID:37787768
- SPOM_SPAC688.03C: SPAC688.03cdelta (deletion, cell growth assay) PMID:37787768
- ubp5: ubp5delta (deletion, cell growth assay) PMID:37787768
- pxd1: pxd1delta (deletion, cell growth assay) PMID:37787768
- fmo1: fmo1delta (deletion, cell growth assay) PMID:37787768
- spt6 (transcription elongation factor Spt6): spt6delta (deletion, cell growth assay) PMID:37787768
- SPOM_SPAC17A2.11: SPAC17A2.11delta (deletion, cell growth assay) PMID:37787768
- pcf2: pcf2delta (deletion, cell growth assay) PMID:37787768
- ssb3: ssb3delta (deletion, cell growth assay) PMID:37787768
- dug1: dug1delta (deletion, cell growth assay) PMID:37787768
- eng2: eng2delta (deletion, cell growth assay) PMID:37787768
- rps901: rps901delta (deletion, cell growth assay) PMID:37787768
- SPOM_SPBC1709.16C: SPBC1709.16cdelta (deletion, cell growth assay) PMID:37787768
- SPOM_SPBP19A11.02C: SPBP19A11.02cdelta (deletion, cell growth assay) PMID:37787768
- hsp3105: hsp3105delta (deletion, cell growth assay) PMID:37787768
- tpp2: tpp2delta (deletion, cell growth assay) PMID:37787768
- gyp10: gyp10delta (deletion, cell growth assay) PMID:37787768
- mug30: mug30delta (deletion, cell growth assay) PMID:37787768
- rnf13: rnf13delta (deletion, cell growth assay) PMID:37787768
- rec8: rec8delta (deletion, cell growth assay) PMID:37787768
- dss4: dss4delta (deletion, cell growth assay) PMID:37787768
- SPOM_SPAC607.06C: SPAC607.06cdelta (deletion, cell growth assay) PMID:37787768
- rnh1: rnh1delta (deletion, cell growth assay) PMID:37787768
- pdp1: pdp1delta (deletion, cell growth assay) PMID:37787768
- rqt3: rqt3delta (deletion, cell growth assay) PMID:37787768
- neo1: neo1delta (deletion, cell growth assay) PMID:37787768
- tam11: tam11delta (deletion, cell growth assay) PMID:37787768
- SPOM_SPCPB16A4.06C: SPCPB16A4.06cdelta (deletion, cell growth assay) PMID:37787768
- rsm1: rsm1delta (deletion, cell growth assay) PMID:37787768
- hac1: hac1delta (deletion, cell growth assay) PMID:37787768
- tim13: tim13delta (deletion, cell growth assay) PMID:37787768
- hfl1: hfl1delta (deletion, cell growth assay) PMID:37787768
- fyv4: fyv4delta (deletion, cell growth assay) PMID:37787768
- atg101: atg101delta (deletion, cell growth assay) PMID:37787768
- fas1: fas1delta (deletion, cell growth assay) PMID:37787768
- SPOM_SPCC70.04C: npr1delta (deletion, cell growth assay) PMID:37787768
- ker1 (DNA-directed RNA polymerase I complex subunit Ker1): ker1delta (deletion, cell growth assay) PMID:37787768
- mug122: mug122delta (deletion, cell growth assay) PMID:37787768
- SPOM_SPAC56F8.12: SPAC56F8.12delta (deletion, cell growth assay) PMID:37787768
- ate1: ate1delta (deletion, cell growth assay) PMID:37787768
- csc3: csc3delta (deletion, cell growth assay) PMID:37787768
- SPOM_SPCC61.05: SPCC61.05delta (deletion, cell growth assay) PMID:37787768
- gyp2: gyp2delta (deletion, cell growth assay) PMID:37787768
- rpt6: rpt6delta (deletion, cell growth assay) PMID:37787768
- mug62: mug62delta (deletion, cell growth assay) PMID:37787768
- rps101: rps101delta (deletion, cell growth assay) PMID:37787768
- swi10: swi10delta (deletion, cell growth assay) PMID:37787768
- pob3: pob3delta (deletion, cell growth assay) PMID:37787768
- cyr1 (adenylate cyclase): cyr1delta (deletion, cell growth assay) PMID:37787768
- SPOM_SPAC1F12.04C: SPAC1F12.04cdelta (deletion, cell growth assay) PMID:37787768
- vcx1: vcx1delta (deletion, cell growth assay) PMID:37787768
- hsp3104: hsp3104delta (deletion, cell growth assay) PMID:37787768
- rrp16: rrp16delta (deletion, cell growth assay) PMID:37787768
- ctf18: ctf18delta (deletion, cell growth assay) PMID:37787768
- oxs1: oxs1delta (deletion, cell growth assay) PMID:37787768
- cyc2: cyc2delta (deletion, cell growth assay) PMID:37787768
- pal2 (pal1 family early clathrin mediated endocytosis factor, meiosis specific Pal2): pal2delta (deletion, cell growth assay) PMID:37787768
- met17 (homocysteine synthase Met17): met17delta (deletion, cell growth assay) PMID:37787768
- hem2: hem2delta (deletion, cell growth assay) PMID:37787768
- mns1: mns1delta (deletion, cell growth assay) PMID:37787768
- dhx29: dhx29delta (deletion, cell growth assay) PMID:37787768
- pud1: pud1delta (deletion, cell growth assay) PMID:37787768
- zym1: zym1delta (deletion, cell growth assay) PMID:37787768
- trt1 (telomerase reverse transcriptase Trt1): trt1delta (deletion, cell growth assay) PMID:37787768
- cwf11: cwf11delta (deletion, cell growth assay) PMID:37787768
- SPOM_SPAC212.08C: SPAC212.08cdelta (deletion, cell growth assay) PMID:37787768
- min8: min8delta (deletion, cell growth assay) PMID:37787768
- slx9: slx9delta (deletion, cell growth assay) PMID:37787768
- grh1: grh1delta (deletion, cell growth assay) PMID:37787768
- acl4: acl4delta (deletion, cell growth assay) PMID:37787768
- aps1: aps1delta (deletion, cell growth assay) PMID:37787768
- swi5: swi5delta (deletion, cell growth assay) PMID:37787768
- fhl1: fhl1delta (deletion, cell growth assay) PMID:37787768
- SPOM_SPAC110.06: SPAC110.06delta (deletion, cell growth assay) PMID:37787768
- duf89: duf89delta (deletion, cell growth assay) PMID:37787768
- wsc1: wsc1delta (deletion, cell growth assay) PMID:37787768
- exg2: exg2delta (deletion, cell growth assay) PMID:37787768
- pvg5: pvg5delta (deletion, cell growth assay) PMID:37787768
- SPOM_SPAC694.03: SPAC694.03delta (deletion, cell growth assay) PMID:37787768
- mal1: mal1delta (deletion, cell growth assay) PMID:37787768
- meu6 (pleckstrin homology domain protein Meu6): meu6delta (deletion, cell growth assay) PMID:37787768
- cmp7: cmp7delta (deletion, cell growth assay) PMID:37787768
- ist1: ist1delta (deletion, cell growth assay) PMID:37787768
- prw1: prw1delta (deletion, cell growth assay) PMID:37787768
- psp3: psp3delta (deletion, cell growth assay) PMID:37787768
- SPOM_SPAC2E12.03C: SPAC2E12.03cdelta (deletion, cell growth assay) PMID:37787768
- mug121: mug121delta (deletion, cell growth assay) PMID:37787768
- SPOM_SPBC17G9.12C: SPBC17G9.12cdelta (deletion, cell growth assay) PMID:37787768
- gpx1: gpx1delta (deletion, cell growth assay) PMID:37787768
- SPOM_SPAC343.20: SPAC343.20delta (deletion, cell growth assay) PMID:37787768
- emc10: emc10delta (deletion, cell growth assay) PMID:37787768
- SPOM_SPAC25B8.09: SPAC25B8.09delta (deletion, cell growth assay) PMID:37787768
- rpm1: rpm1delta (deletion, cell growth assay) PMID:37787768
- rhp6: rhp6delta (deletion, cell growth assay) PMID:37787768
- hsp20: hsp20delta (deletion, cell growth assay) PMID:37787768
- SPOM_SPAC521.03: SPAC521.03delta (deletion, cell growth assay) PMID:37787768
- SPOM_SPAC2F3.05C (xylose and arabinose reductase): SPAC2F3.05cdelta (deletion, cell growth assay) PMID:37787768
- sfk1: sfk1delta (deletion, cell growth assay) PMID:37787768
- pan5 (2-dehydropantoate 2-reductase): pan5delta (deletion, cell growth assay) PMID:37787768
- thc1: thc1delta (deletion, cell growth assay) PMID:37787768
- SPOM_SPAC24H6.13: SPAC24H6.13delta (deletion, cell growth assay) PMID:37787768
- ser3: ser3delta (deletion, cell growth assay) PMID:37787768
- sec71: sec71delta (deletion, cell growth assay) PMID:37787768
- SPOM_SPAC16E8.05C: SPAC16E8.05cdelta (deletion, cell growth assay) PMID:37787768
- ngl1: ngl1delta (deletion, cell growth assay) PMID:37787768
- abc2: abc2delta (deletion, cell growth assay) PMID:37787768
- oac1: oac1delta (deletion, cell growth assay) PMID:37787768
- ser2: ser2delta (deletion, cell growth assay) PMID:37787768
- sub1 (transcription coactivator PC4): sub1delta (deletion, cell growth assay) PMID:37787768
- fsh2: fsh2delta (deletion, cell growth assay) PMID:37787768
- psi1: psi1delta (deletion, cell growth assay) PMID:37787768
- wdr83 (WD repeat-containing protein): wdr83delta (deletion, cell growth assay) PMID:37787768
- SPOM_SPCC965.13: SPCC965.13delta (deletion, cell growth assay) PMID:37787768
- cwh43: cwh43delta (deletion, cell growth assay) PMID:37787768
- rnh203: rnh203delta (deletion, cell growth assay) PMID:37787768
- the13: the13delta (deletion, cell growth assay) PMID:37787768
- lsb6: lsb6delta (deletion, cell growth assay) PMID:37787768
- SPOM_SPBC1773.13: SPBC1773.13delta (deletion, cell growth assay) PMID:37787768
- SPOM_SPBC3E7.09: SPBC3E7.09delta (deletion, cell growth assay) PMID:37787768
- rpb9: rpb9delta (deletion, cell growth assay) PMID:37787768
- SPOM_SPCC320.03: rgt1delta (deletion, cell growth assay) PMID:37787768
- mug98: mug98delta (deletion, cell growth assay) PMID:37787768
- SPOM_SPBCPT2R1.03: SPBCPT2R1.03delta (deletion, cell growth assay) PMID:37787768
- saw1: saw1delta (deletion, cell growth assay) PMID:37787768
- irc3 (ATP-dependent DNA helicase Irc3): irc3delta (deletion, cell growth assay) PMID:37787768
- rhp42 (DNA repair protein Rhp42): rhp42delta (deletion, cell growth assay) PMID:37787768
- rpn502: rpn502delta (deletion, cell growth assay) PMID:37787768
- hem3: hem3delta (deletion, cell growth assay) PMID:37787768
- hrp1: hrp1delta (deletion, cell growth assay) PMID:37787768
- prt1: prt1delta (deletion, cell growth assay) PMID:37787768
- SPOM_SPAC17A2.07C: SPAC17A2.07cdelta (deletion, cell growth assay) PMID:37787768
- rex2: rex2delta (deletion, cell growth assay) PMID:37787768
- yih1: yih1delta (deletion, cell growth assay) PMID:37787768
- rpl2702: rpl2702delta (deletion, cell growth assay) PMID:37787768
- syj1: syj1delta (deletion, cell growth assay) PMID:37787768
- set6: set6delta (deletion, cell growth assay) PMID:37787768
- SPOM_SPBC36.02C: SPBC36.02cdelta (deletion, cell growth assay) PMID:37787768
- SPOM_SPAC15A10.06: nhx1delta (deletion, cell growth assay) PMID:37787768
- mlo2: mlo2delta (deletion, cell growth assay) PMID:37787768
- ubp9: ubp9delta (deletion, cell growth assay) PMID:37787768
- hot15: hot15delta (deletion, cell growth assay) PMID:37787768
- slx4: slx4delta (deletion, cell growth assay) PMID:37787768
- SPOM_SPAC56E4.07: SPAC56E4.07delta (deletion, cell growth assay) PMID:37787768
- mug24: mug24delta (deletion, cell growth assay) PMID:37787768
- rpl1801: rpl1801delta (deletion, cell growth assay) PMID:37787768
- whi2: whi2delta (deletion, cell growth assay) PMID:37787768
- bor1: bor1delta (deletion, cell growth assay) PMID:37787768
- mde1: mde1delta (deletion, cell growth assay) PMID:37787768
- SPOM_SPAC222.17 (uncharacterized protein): SPAC222.17delta (deletion, cell growth assay) PMID:37787768
- bgs4: bgs4delta (deletion, cell growth assay) PMID:37787768
- ppa3: ppa3delta (deletion, cell growth assay) PMID:37787768
- cmt2: cmt2delta (deletion, cell growth assay) PMID:37787768
- adg2: adg2delta (deletion, cell growth assay) PMID:37787768
- mnr2: mnr2delta (deletion, cell growth assay) PMID:37787768
- wtf10: wtf10delta (deletion, cell growth assay) PMID:37787768
- wtf7: wtf7delta (deletion, cell growth assay) PMID:37787768
- pcf1: pcf1delta (deletion, cell growth assay) PMID:37787768
- mpg2: mpg2delta (deletion, cell growth assay) PMID:37787768
- SPOM_SPCC1020.13C: SPCC1020.13cdelta (deletion, cell growth assay) PMID:37787768
- raf2: raf2delta (deletion, cell growth assay) PMID:37787768
- SPOM_SPCC777.02: SPCC777.02delta (deletion, cell growth assay) PMID:37787768
- cld1: SPAC6G10.03cdelta (deletion, cell growth assay) PMID:37787768
- pfl8 (glycoprotein): pfl8delta (deletion, cell growth assay) PMID:37787768
- SPOM_SPBC800.11: SPBC800.11delta (deletion, cell growth assay) PMID:37787768
- arg3: arg3delta (deletion, cell growth assay) PMID:37787768
- pus9: pus9delta (deletion, cell growth assay) PMID:37787768
- moa1: moa1delta (deletion, cell growth assay) PMID:37787768
- SPOM_SPAC186.06: SPAC186.06delta (deletion, cell growth assay) PMID:37787768
- mep33: mep33delta (deletion, cell growth assay) PMID:37787768
- SPOM_SPBC16H5.12C (uncharacterized protein): SPBC16H5.12cdelta (deletion, cell growth assay) PMID:37787768
- lap2: lap2delta (deletion, cell growth assay) PMID:37787768
- mug178: mug178delta (deletion, cell growth assay) PMID:37787768
- ecl3: ecl3delta (deletion, cell growth assay) PMID:37787768
- cul3: cul3delta (deletion, cell growth assay) PMID:37787768
- nbl1: nbl1delta (deletion, cell growth assay) PMID:37787768
- SPOM_SPBC16H5.14C: SPBC16H5.14cdelta (deletion, cell growth assay) PMID:34984977; SPBC16H5.14cdelta (deletion, cell growth assay) PMID:37787768
- pdr1: pdr1delta (deletion, cell growth assay) PMID:37787768
- SPOM_SPAPB2B4.07: SPAPB2B4.07delta (deletion, cell growth assay) PMID:37787768
- dcn1: dcn1delta (deletion, cell growth assay) PMID:37787768
- xdj1: xdj1delta (deletion, cell growth assay) PMID:37787768
- arx1: arx1delta (deletion, cell growth assay) PMID:37787768
- SPOM_SPAC19B12.07C: SPAC19B12.07cdelta (deletion, cell growth assay) PMID:37787768
- dph1: dph1delta (deletion, cell growth assay) PMID:37787768
- SPOM_SPBP22H7.04: mrx15delta (deletion, cell growth assay) PMID:37787768
- SPOM_SPBC428.15 (Obg-like ATPase): SPBC428.15delta (deletion, cell growth assay) PMID:37787768
- ppk32 (serine/threonine protein kinase Ppk32): ppk32delta (deletion, cell growth assay) PMID:37787768
- yos9 (putative misfolded glycoprotein sensor Yos9): yos9delta (deletion, cell growth assay) PMID:37787768
- myh1: myh1delta (deletion, cell growth assay) PMID:37787768
- hhy1: hhy1delta (deletion, cell growth assay) PMID:37787768
- tgs1 (RNA methyltransferase Tgs1): tgs1delta (deletion, cell growth assay) PMID:37787768
- ght5: ght5delta (deletion, cell growth assay) PMID:37787768
- SPOM_SPBC1604.03C: SPBC1604.03cdelta (deletion, cell growth assay) PMID:37787768
- ebp1: ebp1delta (deletion, cell growth assay) PMID:37787768
- ale1 (MBOAT family O-acyltransferase): ale1delta (deletion, cell growth assay) PMID:37787768
- dcd1: dcd1delta (deletion, cell growth assay) PMID:37787768
- SPOM_SPAC1327.01C: SPAC1327.01cdelta (deletion, cell growth assay) PMID:37787768
- nas6: nas6delta (deletion, cell growth assay) PMID:37787768
- ubr11: ubr11delta (deletion, cell growth assay) PMID:37787768
- noc12: noc12delta (deletion, cell growth assay) PMID:37787768
- cta4 (P-type calcium transport ATPase Cta4): cta4delta (deletion, cell growth assay) PMID:37787768
- rpl803: rpl803delta (deletion, cell growth assay) PMID:37787768
- gad8: gad8delta (deletion, cell growth assay) PMID:37787768
- vms1: vms1delta (deletion, cell growth assay) PMID:37787768
- rps1502: rps1502delta (deletion, cell viability assay) PMID:34984977
- cwf20: cwf20delta (deletion, cell growth assay) PMID:37787768
- pvg1: pvg1delta (deletion, cell growth assay) PMID:37787768
- nbr1: nbr1delta (deletion, cell growth assay) PMID:37787768
- bsd1: bsd1delta (deletion, cell growth assay) PMID:37787768
- bgl2: bgl2delta (deletion, cell growth assay) PMID:37787768
- imt3: imt3delta (deletion, cell growth assay) PMID:37787768
- SPOM_SPBPB10D8.04C: ssu1delta (deletion, cell growth assay) PMID:37787768
- SPOM_SPBPB21E7.10: SPBPB21E7.10delta (deletion, cell growth assay) PMID:37787768
- ero11: ero11delta (deletion, cell growth assay) PMID:37787768
- SPOM_SPACUNK4.20: SPACUNK4.20delta (deletion, cell growth assay) PMID:37787768
- num1: num1delta (deletion, cell growth assay) PMID:37787768
- gir2: gir2delta (deletion, cell growth assay) PMID:37787768
- SPOM_SPAC23D3.03C: SPAC23D3.03cdelta (deletion, cell growth assay) PMID:37787768
- cta3: cta3delta (deletion, cell growth assay) PMID:37787768
- abc1: abc1delta (deletion, cell growth assay) PMID:37787768
- SPOM_SPAC343.21: SPAC343.21delta (deletion, cell growth assay) PMID:37787768
- oms1: oms1delta (deletion, cell growth assay) PMID:37787768
- fnx1: fnx1delta (deletion, cell growth assay) PMID:37787768
- say1: say1delta (deletion, cell growth assay) PMID:37787768
- SPOM_SPAC7D4.05 (hydrolase): SPAC7D4.05delta (deletion, cell growth assay) PMID:37787768
- sxa1: sxa1delta (deletion, cell growth assay) PMID:37787768
- gaf1: gaf1delta (deletion, cell growth assay) PMID:37787768
- mug115 (protein mug115): mug115delta (deletion, cell growth assay) PMID:37787768
- dus1: dus1delta (deletion, cell growth assay) PMID:37787768
- mrm1: mrm1delta (deletion, cell growth assay) PMID:37787768
- bot1: bot1delta (deletion, cell viability assay) PMID:34984977
- iwr1: iwr1delta (deletion, cell growth assay) PMID:37787768
- ppi1: ppi1delta (deletion, cell growth assay) PMID:34984977; ppi1delta (deletion, cell growth assay) PMID:37787768
- ucp12: ucp12delta (deletion, cell growth assay) PMID:37787768
- eft202: eft202delta (deletion, cell growth assay) PMID:37787768
- toe1 (protein toe1): toe1delta (deletion, cell growth assay) PMID:37787768
- SPOM_SPAC1039.06: SPAC1039.06delta (deletion, cell growth assay) PMID:37787768
- abc4: abc4delta (deletion, cell growth assay) PMID:37787768
- dus3: dus3delta (deletion, cell growth assay) PMID:37787768
- sro1: sro1delta (deletion, cell growth assay) PMID:37787768
- urg2: urg2delta (deletion, cell growth assay) PMID:37787768
- tac1: tac1delta (deletion, cell growth assay) PMID:37787768
- wss1: wss1delta (deletion, cell growth assay) PMID:37787768
- tfb6: tfb6delta (deletion, cell growth assay) PMID:37787768
- set5: set5delta (deletion, cell growth assay) PMID:37787768
- SPOM_SPAC14C4.07: SPAC14C4.07delta (deletion, cell growth assay) PMID:37787768
- cbp6: cbp6delta (deletion, cell growth assay) PMID:37787768
- SPOM_SPCC1393.12: SPCC1393.12delta (deletion, cell growth assay) PMID:37787768
- ups2: ups2delta (deletion, cell growth assay) PMID:37787768
- dsc1: dsc1delta (deletion, cell growth assay) PMID:37787768
- cpn1: cpn1delta (deletion, cell growth assay) PMID:37787768
- yap18: yap18delta (deletion, cell growth assay) PMID:37787768
- ski7: ski7delta (deletion, cell growth assay) PMID:37787768
- mpf2: mpf2delta (deletion, cell growth assay) PMID:37787768
- amt1 (plasma membrane ammonium transmembrane transporter Amt1): amt1delta (deletion, cell growth assay) PMID:37787768
- psy2: psy2delta (deletion, cell growth assay) PMID:37787768
- SPOM_SPCC1919.04: SPCC1919.04delta (deletion, cell growth assay) PMID:37787768
- dcr1: dcr1delta (deletion, cell growth assay) PMID:37787768
- mfc1: mfc1delta (deletion, cell growth assay) PMID:37787768
- sgo1: sgo1delta (deletion, cell growth assay) PMID:37787768
- SPOM_SPAC13G6.13 (uncharacterized protein): SPAC13G6.13delta (deletion, cell growth assay) PMID:37787768
- cwf19: cwf19delta (deletion, cell growth assay) PMID:37787768
- mms2: mms2delta (deletion, cell growth assay) PMID:37787768
- osr2: osr2delta (deletion, cell growth assay) PMID:37787768
- ftm4: ftm4delta (deletion, cell growth assay) PMID:37787768
- SPOM_SPCC5E4.10C: saf6delta (deletion, cell growth assay) PMID:37787768
- SPOM_SPBC32F12.07C: SPBC32F12.07cdelta (deletion, cell growth assay) PMID:37787768
- tlh2: tlh2delta (deletion, cell growth assay) PMID:37787768
- wee1: wee1delta (deletion, cell growth assay) PMID:37787768
- dsc5: dsc5delta (deletion, cell growth assay) PMID:37787768
- clr1: clr1delta (deletion, cell growth assay) PMID:37787768
- tam8: tam8delta (deletion, cell growth assay) PMID:37787768
- kap113: kap113delta (deletion, cell growth assay) PMID:37787768
- SPOM_SPBC15C4.04C: SPBC15C4.04cdelta (deletion, cell growth assay) PMID:37787768
- sul1: sul1delta (deletion, cell growth assay) PMID:37787768
- SPOM_SPAC24H6.10C: aro4delta (deletion, cell growth assay) PMID:37787768
- ppa1: ppa1delta (deletion, cell growth assay) PMID:37787768
- SPOM_SPAC513.07: SPAC513.07delta (deletion, cell growth assay) PMID:37787768
- dbl6: dbl6delta (deletion, cell growth assay) PMID:37787768
- SPOM_SPCC613.02: SPCC613.02delta (deletion, cell growth assay) PMID:37787768
- nnr2: nnr2delta (deletion, cell growth assay) PMID:37787768
- iss9: iss9delta (deletion, cell growth assay) PMID:37787768
- fsc1 (fasciclin domain protein Fsc1): fsc1delta (deletion, cell growth assay) PMID:37787768
- dbl1: dbl1delta (deletion, cell growth assay) PMID:37787768
- SPOM_SPBC106.03: SPBC106.03delta (deletion, cell growth assay) PMID:37787768
- fnp1 (folliculin complex subunit fnp1): fnp1delta (deletion, cell growth assay) PMID:37787768
- muk1: muk1delta (deletion, cell growth assay) PMID:37787768
- hmo1: hmo1delta (deletion, cell growth assay) PMID:37787768
- utr4: utr4delta (deletion, cell growth assay) PMID:37787768
- slm1: slm1delta (deletion, cell growth assay) PMID:37787768
- sdh1: sdh1delta (deletion, cell growth assay) PMID:37787768
- sir2: sir2delta (deletion, cell growth assay) PMID:37787768
- tps2 (trehalose-phosphate synthase Tps2): tps2delta (deletion, cell growth assay) PMID:37787768
- mag2: mag2delta (deletion, cell growth assay) PMID:37787768
- sqs2: sqs2delta (deletion, cell growth assay) PMID:37787768
- SPOM_SPAC1F12.06C: SPAC1F12.06cdelta (deletion, cell growth assay) PMID:37787768
- SPOM_SPAPB24D3.03: agm2delta (deletion, cell growth assay) PMID:37787768
- SPOM_SPBPB10D8.06C: ssu3delta (deletion, cell growth assay) PMID:37787768
- pdh1: pdh1delta (deletion, cell growth assay) PMID:37787768
- SPOM_SPAC212.01C: SPAC212.01cdelta (deletion, cell growth assay) PMID:37787768
- SPOM_SPBC30B4.09: SPBC30B4.09delta (deletion, cell growth assay) PMID:37787768
- akr7: akr7delta (deletion, cell growth assay) PMID:37787768
- mcp1: mcp1delta (deletion, cell growth assay) PMID:37787768
- mug112: mug112delta (deletion, cell growth assay) PMID:37787768
- SPOM_SPCC18.02: SPCC18.02delta (deletion, cell growth assay) PMID:37787768
- tif51: tif51delta (deletion, cell growth assay) PMID:37787768
- sdj1: sdj1delta (deletion, cell growth assay) PMID:37787768
- mmt1: mmt1delta (deletion, cell growth assay) PMID:37787768
- SPOM_SPAC5H10.10: SPAC5H10.10delta (deletion, cell growth assay) PMID:37787768
- rlc1: rlc1delta (deletion, cell growth assay) PMID:37787768
- dre2: dre2delta (deletion, cell growth assay) PMID:37787768
- hus1 (checkpoint clamp complex protein Hus1): hus1delta (deletion, cell growth assay) PMID:37787768
- rps2502 (40S ribosomal protein eS25): rps2502delta (deletion, cell growth assay) PMID:37787768
- skb5: skb5delta (deletion, cell growth assay) PMID:37787768
- mac1: mac1delta (deletion, cell growth assay) PMID:37787768
- SPOM_SPBC336.16: SPBC336.16delta (deletion, cell growth assay) PMID:37787768
- ubi3: ubi3delta (deletion, cell growth assay) PMID:37787768
- SPOM_SPBC27B12.07: SPBC27B12.07delta (deletion, cell growth assay) PMID:37787768
- SPOM_SPBC25B2.08: SPBC25B2.08delta (deletion, cell growth assay) PMID:37787768
- rbd4: rbd4delta (deletion, cell growth assay) PMID:37787768
- ctf1 (cleavage and polyadenylation specificity factor complex subunit Ctf1): ctf1delta (deletion, cell growth assay) PMID:37787768
- SPOM_SPAC14C4.10C: SPAC14C4.10cdelta (deletion, cell growth assay) PMID:37787768
- SPOM_SPCC569.09: SPCC569.09delta (deletion, cell growth assay) PMID:37787768
- SPOM_SPBC354.04: SPBC354.04delta (deletion, cell growth assay) PMID:37787768
- erv41: erv41delta (deletion, cell growth assay) PMID:37787768
- rho3: rho3delta (deletion, cell growth assay) PMID:37787768
- phb2: phb2delta (deletion, cell growth assay) PMID:37787768
- mta1: mta1delta (deletion, cell growth assay) PMID:37787768
- tae1: tae1delta (deletion, cell growth assay) PMID:37787768
- plb5: plb5delta (deletion, cell growth assay) PMID:37787768
- pcr1: pcr1delta (deletion, cell growth assay) PMID:37787768
- SPOM_SPAC323.07C: SPAC323.07cdelta (deletion, cell growth assay) PMID:37787768
- toe2: toe2delta (deletion, cell growth assay) PMID:37787768
- SPOM_SPAP27G11.14C: SPAP27G11.14cdelta (deletion, cell growth assay) PMID:37787768
- but2: but2delta (deletion, cell growth assay) PMID:37787768
- duf8901 (cobalt/nickel-dependent phosphatase): duf8901delta (deletion, cell growth assay) PMID:37787768
- SPOM_SPAC25A8.03C: SPAC25A8.03cdelta (deletion, cell growth assay) PMID:37787768
- nep1: nep1delta (deletion, cell growth assay) PMID:37787768
- SPOM_SPAC13G7.09C: SPAC13G7.09cdelta (deletion, cell growth assay) PMID:37787768
- SPOM_SPAC1F7.11C: SPAC1F7.11cdelta (deletion, cell growth assay) PMID:37787768
- SPOM_SPAC26F1.08C: SPAC26F1.08cdelta (deletion, cell growth assay) PMID:37787768
- def1: def1delta (deletion, cell growth assay) PMID:37787768
- pho1: pho1delta (deletion, cell growth assay) PMID:37787768
- trm13: trm13delta (deletion, cell growth assay) PMID:37787768
- knd1: knd1delta (deletion, cell growth assay) PMID:37787768
- mlh1: mlh1delta (deletion, cell growth assay) PMID:37787768
- pus3: pus3delta (deletion, cell growth assay) PMID:37787768
- snf30: snf30delta (deletion, cell growth assay) PMID:37787768
- SPOM_SPAC23C4.04C: SPAC23C4.04cdelta (deletion, cell growth assay) PMID:37787768
- fma1 (methionine aminopeptidase Fma1): fma1delta (deletion, cell growth assay) PMID:37787768
- SPOM_SPNCRNA.189: SPNCRNA.189delta (deletion, cell growth assay) PMID:34984977
- SPOM_SPAC694.02: SPAC694.02delta (deletion, cell growth assay) PMID:37787768
- gcv1: gcv1delta (deletion, cell growth assay) PMID:37787768
- SPOM_SPBC18E5.08 (N-acetyltransferase): SPBC18E5.08delta (deletion, cell growth assay) PMID:37787768
- dca7: dca7delta (deletion, cell growth assay) PMID:37787768
- mpd1: mpd1delta (deletion, cell growth assay) PMID:37787768
- dop1: dop1delta (deletion, cell growth assay) PMID:37787768
- SPOM_SPAC6C3.03C: SPAC6C3.03cdelta (deletion, cell growth assay) PMID:37787768
- SPOM_SPAC688.12C: SPAC688.12cdelta (deletion, cell growth assay) PMID:37787768
- ckb2 (CK2 family regulatory subunit protein): ckb2delta (deletion, cell growth assay) PMID:37787768
- set9 (histone lysine H4-K20 methyltransferase Set9): set9delta (deletion, cell viability assay) PMID:34984977; set9delta (deletion, cell growth assay) PMID:37787768
- SPOM_SPCC794.04C: SPCC794.04cdelta (deletion, cell growth assay) PMID:37787768
- pex1: pex1delta (deletion, cell growth assay) PMID:37787768
- tsc1: tsc1delta (deletion, cell growth assay) PMID:37787768
- SPOM_SPCC777.06C: SPCC777.06cdelta (deletion, cell growth assay) PMID:37787768
- SPOM_SPAC222.18 (Srp1 family splicing factor): SPAC222.18delta (deletion, cell growth assay) PMID:37787768
- opi10: opi10delta (deletion, cell growth assay) PMID:37787768
- pfd3: pfd3delta (deletion, cell growth assay) PMID:37787768
- fpb26: fbp26delta (deletion, cell growth assay) PMID:37787768
- mot2: mot2delta (deletion, cell growth assay) PMID:37787768
- csr103: csr103delta (deletion, cell growth assay) PMID:37787768
- pwi1: pwi1delta (deletion, cell growth assay) PMID:37787768
- cpc2: cpc2delta (deletion, cell growth assay) PMID:37787768
- stt4: stt4delta (deletion, cell growth assay) PMID:37787768
- hsp3102: hsp3102delta (deletion, cell growth assay) PMID:37787768
- ssd2: ssd2delta (deletion, cell growth assay) PMID:37787768
- fex2: fex2delta (deletion, cell growth assay) PMID:37787768
- SPOM_SPAC20G4.09: SPAC20G4.09delta (deletion, cell growth assay) PMID:37787768
- dss1: dss1delta (deletion, cell growth assay) PMID:37787768
- sce3: sce3delta (deletion, cell growth assay) PMID:34984977
- SPOM_SPAC22H10.02 (uncharacterized protein): SPAC22H10.02delta (deletion, cell growth assay) PMID:37787768
- SPOM_SPBC2G5.01: SPBC2G5.01delta (deletion, cell growth assay) PMID:37787768
- med20: med20delta (deletion, cell growth assay) PMID:37787768
- SPOM_SPAPB1A11.03: SPAPB1A11.03delta (deletion, cell growth assay) PMID:37787768
- mlg1: mlg1delta (deletion, cell growth assay) PMID:37787768
- swd1: swd1delta (deletion, cell growth assay) PMID:37787768
- SPOM_SPAC27E2.03C: ola1delta (deletion, cell viability assay) PMID:34984977
- psg2: psg2delta (deletion, cell growth assay) PMID:37787768
- SPOM_SPBC2A9.03: SPBC2A9.03delta (deletion, cell growth assay) PMID:37787768
- SPOM_SPAC57A10.08C: SPAC57A10.08cdelta (deletion, cell growth assay) PMID:37787768
- ppk30: ppk30delta (deletion, cell growth assay) PMID:37787768
- SPOM_SPBC24C6.09C: SPBC24C6.09cdelta (deletion, cell growth assay) PMID:37787768
- atg2402: atg2402delta (deletion, cell growth assay) PMID:37787768
- SPOM_SPAC10F6.14C: SPAC10F6.14cdelta (deletion, cell growth assay) PMID:37787768
- SPOM_SPBC530.15C: shp2delta (deletion, cell growth assay) PMID:37787768
- rtf1: rtf1delta (deletion, cell growth assay) PMID:37787768
- asn2: asn2delta (deletion, cell growth assay) PMID:37787768
- cmc1: cmc2delta (deletion, cell growth assay) PMID:37787768
- uvi31: uvi31delta (deletion, cell growth assay) PMID:37787768
- SPOM_SPBC1683.04: ghf3delta (deletion, cell growth assay) PMID:37787768
